Organism: Drosophila melanogaster
Source: FlyBase gene groups

Gamma-tubulin small complex (G-TUSC) (4):
gammaTub23C gammaTub37C Grip91 Grip84

Testis-specific gamma-tubulin ring complex (T-G-TURC) (4):
- gammaTub23C (gamma-Tubulin at 23C)
- t-Grip128 (testis-specific gamma-tubulin ring protein 128)
- t-Grip84 (testis-specific gamma-tubulin ring protein 84)
- t-Grip91 (testis-specific gamma-tubulin ring protein 91)

Gamma-tubulin ring complex (G-TURC) (8):
gammaTub23C, gammaTub37C, Grip128, Grip163, Grip71, Grip75, Grip84, Grip91

Gene group: Gamma-tubulin complexes (G-TUC)
Identifier: FBgg0001769
Child terms with annotated genes: Gamma-tubulin small complex (G-TUSC) (4); Testis-specific gamma-tubulin ring complex (T-G-TURC) (4); Gamma-tubulin ring complex (G-TURC) (8)
